Transcription factor: FOXO1 (forkhead box O1)
Species: Homo sapiens
Database: ChEA3 tissue library, upper GI
Content: genes co-expressed with the factor in samples of this tissue

Co-expressed genes (300):
MORC1, NPM1P24, GOLGA2P9, MIR1915HG, SLC10A1, AKAP11, KCNF1, IGSF22, AC007229.3, PTPRN2, FRMD5, ZNF662, BAD, RP11-172F4.2, C6orf163, PNLIPRP2, GCLC, SSH3, TMEM187, SLC25A11, ZKSCAN2, SELENOI, RP11-401N16.2, TMEM214, SRM,
PADI4, SLC39A11, SRRM4, CATSPERD, SRR, POLR3GL, THOC2, TIMM8A, ARF6, TNFRSF19, CTC-550B14.1, RP11-574F21.3, PLK4, BCRP2, TMEM86A, REV3L, COA4, KIF5C, GS1-124K5.12, CDYL, RPL13AP2, HDX, KIAA2013, CHIC2, PALM2AKAP2,
TSSK3, TRAPPC3, RASSF8, CABLES1, USP16, YME1L1, ZNF12, IPO8, DHRS1, MFGE8, GRSF1, MRPL17, IQCE, STAU2, PRKAB2, CCDC159, PDE4A, INO80C, VIRMA, RP11-353H3.1, SMKR1, LIN54, CMC4, C11orf68, RP11-465N4.2,
CCDC149, ANKRD46, PSMD7, EPHB2, RPL23AP7, HIC1, RPL23AP74, RPL7P32, BNIPL, ACO1, TRIM44, TOB2, RABGEF1, SSPOP, RP11-452D2.2, NIM1K, KPNA3, RARA, LZTS2, BCAR1, ZNF443, CNNM1, TMEM62, KCTD7, DCLK2,
SYT17, ZNF655, MTLN, ZNF396, FANCD2, SCN7A, CD28, MTCO3P12, EPAS1, VAMP1, CIP2A, HEXA, GLIS2, ASNSD1, SLC4A7, ARHGAP11B, PPP1R35, PBRM1, MBLAC2, ELK4, ZNF418, RP11-744K17.8, TM6SF2, LSM11, GPAA1,
METTL3, EGLN1, GALNS, PCGF5, FBXL8, RWDD3, MTRNR2L7, STAC2, TANGO2, SKA2, DMPK, ZNF91, SEPTIN8, THOC5, SF3B5, PDE1A, GTF2H1, FLG2, CEP19, CT55, NABP2, TMEM25, RP11-52B19.10, ARGFXP1, ARRDC4,
FFAR2, CRYL1, PSPN, OTOA, ACAD10, RP11-762I7.5, PLXNB3, CEP41, RP11-100N21.1, NUDCD1, RAB3GAP1, GGPS1, NLRP3, PDE5A, KCNIP1, SFT2D3, FAM53B, CMBL, ADAM19, PTAR1, TJP2, STK33P1, TMEM245, EEF2KMT, LIMS2,
ATP5PF, GASK1B, TBC1D23, AC090602.2, PIK3C2A, RALYL, GINS4, PACS1, MCCC1, AP005901.1, ZBTB1, ROCK2, DHX15, TMEM167A, ETV5, ZNF106, TMEM39A, AL138479.3, MTRNR2L13, CCL14, SLC22A20P, TRIM37, FAM111A, ACACB, LAMA2,
SRGAP2D, ZNF101, FAM193B, FAM106A, MTCO1P12, GLYR1, C2orf92, SUGP1, PTPN11, TMEM11, ZNF571, ZNF8, GTF2H5, SPSB1, DGKG, GRM8, PBX3, MTHFD1, TXNDC16, IMPACT, POLR2M, NBPF26, ACAN, NADSYN1, STARD13,
CREBBP, TOMM70, SNUPN, PIP4K2A, HSD17B11, TEP1, PRTFDC1, ARPIN-AP3S2, RPL31P11, CCNH, PXMP4, TRAPPC2, ANTXR1, ANTXR2, DEMA1, MOAP1, RHOH, DPM1, PEX5L, NKAPP1, MAP3K13, DACH1, RPL7P1, DENND10, P2RY11,
SAMHD1, CERK, IK, TES, PRG4, NHP2, RP11-211G3.2, CHCHD4, MTMR10, RPL23AP82, AZI2, NMT2, IFT57, TXNIP, MED12, HYAL4, SLC39A5, ITPR1, LRR1, TLN1, COPS9, NUP153, TMEM33, FRMD4A, CGNL1,
THTPA, ALDH8A1, GNAQ, MTATP8P2, ELOF1, MAOA, SYNPO2, BRIX1, TIMM29, RAB33B, SPTBN1, UBL7, PRUNE2, APPL2, GPX3, ACTR1A, BFAR, FFAR4, AOX1, RPL36AL, POLR1C, AP1G2, MTCO1P40, GSN, PDZD4
